Increased Lymphoma Incidence MP:0012431
Mus musculus, Enrichr library MGI Mammalian Phenotype Level 4 2024

Set type: genes associated with a phenotype
Resource: http://www.informatics.jax.org/

Genes (97):
- Fbxo4 (F-box protein 4)
- Eaf2 (ELL associated factor 2)
- Tgfbi (transforming growth factor, beta induced)
- Apex1 (apurinic/apyrimidinic endonuclease 1)
- Cdc20 (cell division cycle 20)
- Fasl (Fas ligand)
- Robo1 (roundabout guidance receptor 1)
- S100a4 (S100 calcium binding protein A4)
- TP53BP2
- Nf2 (neurofibromin 2)
- Trp53bp1 (transformation related protein 53 binding protein 1)
- Ncoa3 (nuclear receptor coactivator 3)
- Chd2 (chromodomain helicase DNA binding protein 2)
- Pinx1 (PIN2/TERF1 interacting, telomerase inhibitor 1)
- Rint1 (RAD50 interactor 1)
- Sav1 (salvador family WW domain containing 1)
- Prf1 (perforin 1 (pore forming protein))
- Exo1 (exonuclease 1)
- Trp53 (transformation related protein 53)
- Aurka (aurora kinase A)
- Met (met proto-oncogene, receptor tyrosine kinase)
- Slc33a1 (solute carrier family 33 (acetyl-CoA transporter), member 1)
- Rbbp8 (retinoblastoma binding protein 8, endonuclease)
- Rbm38 (RNA binding motif protein 38)
- Tmprss11d (transmembrane protease, serine 11d)
- Msh2 (mutS homolog 2)
- Hephl1 (hephaestin-like 1)
- Rassf1 (Ras association (RalGDS/AF-6) domain family member 1)
- Irf1 (interferon regulatory factor 1)
- Fhit (fragile histidine triad gene)
- Rb1 (RB transcriptional corepressor 1)
- Sptbn1 (spectrin beta, non-erythrocytic 1)
- Nme1 (NME/NM23 nucleoside diphosphate kinase 1)
- Irf8 (interferon regulatory factor 8)
- Tpx2 (TPX2, microtubule-associated)
- Becn1 (beclin 1, autophagy related)
- Plk1 (polo like kinase 1)
- Pole (polymerase (DNA directed), epsilon)
- Pole4 (polymerase (DNA-directed), epsilon 4 (p12 subunit))
- Pms2 (PMS1 homolog2, mismatch repair system component)
- Rad50 (RAD50 double strand break repair protein)
- Nf1 (neurofibromin 1)
- Hic1 (hypermethylated in cancer 1)
- Srpx (sushi-repeat-containing protein)
- Myh14 (myosin, heavy polypeptide 14)
- Sod2 (superoxide dismutase 2, mitochondrial)
- Cdkn2a (cyclin dependent kinase inhibitor 2A)
- Mdm2 (MDM2 proto-oncogene)
- Trim62 (tripartite motif-containing 62)
- Mcm3 (minichromosome maintenance complex component 3)
- Smg1 (SMG1 nonsense mediated mRNA decay associated PI3K related kinase)
- Bad (BCL2-associated agonist of cell death)
- Ptch1 (patched 1)
- Chfr (checkpoint with forkhead and ring finger domains)
- Smurf2 (SMAD specific E3 ubiquitin protein ligase 2)
- Tnk1 (tyrosine kinase, non-receptor, 1)
- Lpo (lactoperoxidase)
- Blm (Bloom syndrome, RecQ like helicase)
- Per2 (period circadian clock 2)
- Bin3 (bridging integrator 3)
- Mlh1 (mutL homolog 1)
- Ssbp2 (single-stranded DNA binding protein 2)
- Kras (Kras proto-oncogene, GTPase)
- Stag1 (STAG1 cohesin complex component)
- Bub1 (BUB1, mitotic checkpoint serine/threonine kinase)
- Lzts1 (leucine zipper, putative tumor suppressor 1)
- Mcm4 (minichromosome maintenance complex component 4)
- Rpa1 (replication protein A1)
- Cul9 (cullin 9)
- Pold1 (polymerase (DNA directed), delta 1, catalytic subunit)
- Gpx7 (glutathione peroxidase 7)
- Bub1b (BUB1B, mitotic checkpoint serine/threonine kinase)
- Brca1 (breast cancer 1, early onset)
- Trim37 (tripartite motif-containing 37)
- Brca2 (breast cancer 2, early onset)
- Lig1 (ligase I, DNA, ATP-dependent)
- Pml (promyelocytic leukemia)
- Nbn (nibrin)
- Nsmce2 (NSE2/MMS21 homolog, SMC5-SMC6 complex SUMO ligase)
- Flcn (folliculin)
- Prdx1 (peroxiredoxin 1)
- E2f1 (E2F transcription factor 1)
- Atm (ataxia telangiectasia mutated)
- Msh6 (mutS homolog 6)
- Recql4 (RecQ protein-like 4)
- Prdm2 (PR domain containing 2, with ZNF domain)
- Tusc2 (tumor suppressor 2, mitochondrial calcium regulator)
- Trp73 (transformation related protein 73)
- Bap1 (Brca1 associated protein 1)
- Ifng (interferon gamma)
- Klf14 (Kruppel-like transcription factor 14)
- Rnf8 (ring finger protein 8)
- Ski (ski proto-oncogene)
- Atad5 (ATPase family, AAA domain containing 5)
- Brip1 (BRCA1 interacting protein C-terminal helicase 1)
- Ikzf1 (IKAROS family zinc finger 1)
- Pten (phosphatase and tensin homolog)
